Organism: Drosophila melanogaster
Source: Alliance of Genome Resources curated wild-type expression

Genes expressed here (5):
- elav (embryonic lethal abnormal vision): (adult stage, in situ reporter) PMID:19799768
- Gr66a (Gustatory receptor 66a): (adult stage, in situ reporter) PMID:19799768
- ppk (pickpocket): (adult stage, in situ reporter) PMID:19799768
- RluA-1 (RluA pseudouridine synthase 1): (adult stage, in situ reporter) PMID:19799768
- smid (smallminded): (adult stage, in situ reporter) PMID:19799768

Structure: larval abdominal lateral multidendritic neuron ldaA
Class II multidendritic neuron with its cell body in a lateral sensory cluster of a larval abdominal segment (Grueber et al., 2002). It develops from a common precursor with the abdominal lesA neuron (Brewster and Bodmer, 1995; Veling et al., 2019). It is remodeled into the adult ldaA neuron during metamorphosis (Shimono et al., 2009).
Identifier: FBbt:00002434
Synonyms: abdominal lda
Parent terms: is a larval intersegmental nerve sensory neuron; is a larval abdominal intersegmental nerve neuron; is a larval multidendritic class II neuron; is a larval abdominal lateral multidendritic neuron; is a larval abdominal nerve sensory neuron
